Organism: Gallus gallus
Source: Gene Ontology annotations
Aspect: cellular component
Evidence codes: IBA biological aspect of ancestor; IEA electronic annotation

Genes annotated directly (3):
- A0A8V0YC42: is active in, IBA
- FAM161A (family with sequence similarity 161 member A): is active in, IBA | located in, IEA
- RPGRIP1L (RPGRIP1 like): is active in, IBA

Genes annotated directly: located in, IEA (19):
- WHRN (whirlin)
- SEPTIN2 (septin 2)
- A0A8V0XIN7
- IQCB1 (IQ motif containing B1)
- IFT52 (intraflagellar transport 52)
- IFT57 (intraflagellar transport 57)
- SPATA7 (spermatogenesis associated 7)
- USH2A (usherin)
- A0A8V0XJM7
- USH1G (USH1 protein network component sans)
- IFT20 (intraflagellar transport 20)
- TOPORS (TOP1 binding arginine/serine rich protein)
- IFT140 (intraflagellar transport 140)
- LCA5 (LCA5, lebercilin)
- MYO7A (myosin VIIA)
- NPHP4 (nephrocystin 4)
- RP1 (RP1 axonemal microtubule associated)
- BBS4 (Bardet-Biedl syndrome 4)
- TBCC (tubulin folding cofactor C)

GO term: photoreceptor connecting cilium
The portion of the photoreceptor cell cilium linking the photoreceptor inner and outer segments. It's considered to be equivalent to the ciliary transition zone.
Identifier: GO:0032391
Parent terms: is a ciliary transition zone; part of photoreceptor cell cilium
Child terms with annotated genes: photoreceptor distal connecting cilium (2)
